Organism: Gallus gallus
Source: Gene Ontology annotations
Aspect: biological process
Evidence codes: IEA electronic annotation

Genes annotated directly (1):
- NOG (noggin): involved in, IEA

Further genes annotated to more specific terms (1):
- TGFB2 (transforming growth factor beta 2)

GO term: negative regulation of cardiac epithelial to mesenchymal transition
Any process that stops or decreases the rate, frequency or extent of cardiac epithelial to mesenchymal transition, a transition where a cardiac epithelial cell loses apical/basolateral polarity, severs intercellular adhesive junctions, degrades basement membrane components and becomes a migratory mesenchymal cell.
Identifier: GO:0062044
Parent terms: is a negative regulation of epithelial to mesenchymal transition; is a regulation of cardiac epithelial to mesenchymal transition
Regulates: negatively regulates cardiac epithelial to mesenchymal transition
Child terms with annotated genes: negative regulation of epithelial to mesenchymal transition involved in endocardial cushion formation (1)
